Disease: spinocerebellar ataxia 26
Species: Mus musculus
Database: Alliance of Genome Resources disease annotations
Description: An autosomal dominant cerebellar ataxia that is characterized by slowly progressive ataxia and oculomotor abnormalities, has material basis in mutation in the EEF2 gene.
Identifier: DOID:0050975
Synonyms: SCA26; spinocerebellar ataxia type 26
Parent terms: is a autosomal dominant cerebellar ataxia
Evidence codes: IEA electronic annotation

Associated genes (1):
- Eef2 (eukaryotic translation elongation factor 2): implicated via orthology, IEA based on EEF2 (Hsa), EFT2 (Sce)
